Transcription factor: GATA4 (GATA binding protein 4) (part 2 of 6)
Species: Homo sapiens
Database: UniBind robust binding sites
Method: ChIP-seq peaks with a well-placed motif match, within 1000 bases of a transcription start site; from most of the collection's experiments

Genes with a site, most supported first, continued:
AC087623.2, ENSG00000253233, ENSG00000279881, LYPLA1, SDCBP, ASPH, PDE7A, SULF1, MSC-AS1, TERF1, RDH10-AS1, LOC105375924, CALB1, RN7SKP231, RBM12B, RBM12B-AS1, LAPTM4B, AP001330.1, AP001208.1, ENSG00000289653, ENSG00000253477, ENSG00000285982, LOC124902005, SAMD12, ENSG00000281641,
COL14A1, RN7SL329P, ENSG00000253111, AC084116.2, POU5F1B, CASC11, AC100822.1, TG, RPL32P20, PTK2, ENSG00000232104, UHRF2, LURAP1L-AS1, AL162386.2, AL442638.1, MLLT3, CYP4F26P, AL355377.4, ENSG00000287287, ENSG00000291061, TJP2, CFAP95, CFAP95-DT, LINC01504, GNA14-AS1,
ENSG00000237529, CDK20, FAM120AOS, TSTD2, NCBP1, AL359710.1, SMC2, AL451140.1, GNG10, LOC101928748, CUTALP, AL359636.1, AL359636.2, DENND1A, HSPA5, HSPA5-DT, LOC101929116, DPM2, PHYHD1, PLCXD1, RAB9A, GEMIN8, ACE2, SMPX, ZNF81,
EBP, ENSG00000286268, RBM3, AC115618.1, WDR13, SUV39H1, KCND1, ENSG00000235382, UPRT, PABPC5, PABPC5-AS1, UBE2A, MIR3672, FHL1, ENSG00000291054, FAM3A, GAB3, KDM5D, KDM5D-DT, CDK11B, FO704657.1, RPL22, RNU6-304P, KIF1B, CLCN6,
MTHFR, KAZN, TMEM51, TMEM51-AS1, FHAD1, RPL22P3, LOC107985101, LOC105376805, BX284668.6, ENSG00000290122, CAPZB, UBXN10, PLA2G2C, RAP1GAP, USP48, HNRNPR, IL22RA1, RCAN3, RCAN3AS, PAFAH2, WDTC1, ENSG00000224311, SNHG12, PUM1, ENSG00000278997,
AGO3, TRIT1, ENSG00000287743, PPIH, MED8, SZT2, ENSG00000232467, LOC124900439, ACOT11, MROH7, MROH7-TTC4, DHCR24, ENSG00000233203, AC096536.2, AL603840.1, HSD52, CYP2J2, RPL19P3, CACHD1, GNG12-AS1, LINC01707, AC105271.1, FUBP1, ENSG00000288822, SAMD13,
AC104169.1, ZNHIT6, ENSG00000267561, GBP4, AC099063.4, AC099063.1, LRRC8C-DT, ZNF326, RWDD3, ENSG00000224685, LAMTOR5, LAMTOR5-AS1, CHIAP2, C1orf162, AL354760.1, LRIG2, LRIG2-DT, WDR3, GDAP2, SPAG17, LOC105378930, RNVU1-2A, BCL9, UBE2D3P3, TUFT1,
AL365436.2, AL358472.3, RPS27, MIR5698, ENSG00000278694, AL451085.1, ZBTB7B, UBQLN4, LAMTOR2, MIR9-1HG, OR6N1, IFI16, CFAP45, MIR4259, ENSG00000287040, PIGM, KCNJ10, ATP1A4, USF1, ENSG00000289121, B4GALT3, APOA2, SPATA46, DDR2, LOC127814295,
ENSG00000224358, UCK2, RPS17P6, F5, RN7SL333P, RN7SL269P, LOC646804, FMO1, ZBTB37, ENSG00000228918, SWT1, ENSG00000233583, RNA5SP73, BRINP3, BRINP3-DT, ENSG00000227240, RNU6-570P, MROH3P, TMEM9, SYT2, LOC105371689, PLEKHA6, PIK3C2B, MDM4, NUCKS1,
ENSG00000231648, AL034351.3, AC105275.2, CENPF, TGFB2, ENSG00000232480, ENSG00000228536, SNX2P1, XRCC6P3, CNIH4, H3-3A, ENSG00000272562, ENSG00000229840, LINC02815, NUP133, ENSG00000223635, SIPA1L2, ACTN2, RYR2, YWHAQP9, ENSG00000224727, PGBD2, AC044784.1, OPTN, CCDC3,
ENSG00000289266, SLC39A12, KIAA1217, MPP7, ZNF438, ARHGAP12, AL158834.2, LOC102724323, MSMB, ENSG00000289299, GDF2, FRMPD2, ENSG00000254271, MSS51, USP54, AC022400.4, POLR3A, ZCCHC24, ACTA2, FAS, ENSG00000275693, IFIT5, FGFBP3, CPEB3, RNY3P12,
NOC3L, PYROXD2, GOT1, KAZALD1, RPS15AP30, ENSG00000279796, PNLIPRP2, AL513324.1, FGFR2, IKZF5, ACADSB, PTPRE, KCNQ1, ZNF195, RPS29P20, OR51M1, TRIM34, CNGA4, OLFML1, ENSG00000255159, ENSG00000289518, ZBED5, ZBED5-AS1, LOC124902629, ENSG00000289919,
MICAL2, MIR6124, ENSG00000254680, MIR6073, PLEKHA7, ENSG00000290957, ENSG00000256464, ENSG00000171714, LINC02742, ENSG00000270491, PDHX, APIP, TRAF6, AMBRA1, NR1H3, CELF1, TIMM10, AP001652.1, MS4A3, MTA2, TTC9C, HNRNPUL2, HNRNPUL2-BSCL2, PLAAT3, ENSG00000289058,
ATG2A, SCYL1, EHBP1L1, ENSG00000289339, ENSG00000290026, BANF1, EIF1AD, BRMS1, KDM2A, ENSG00000227834, MIR3165, LRRC51, AP002761.2, PLEKHB1, ENSG00000256681, PGM2L1, NDUFC2, NDUFC2-KCTD14, ALG8, KCTD21-AS1, RAB30, ENSG00000250257, SYTL2, LINC02756, YAP1,
ENSG00000270868, ENSG00000255336, SLC35F2, CUL5, AP003307.1, DIXDC1, ENSG00000227487, LOC101928940, REXO2, AP000997.3, LNC-RHL1, SIDT2, BACE1-AS, AP001267.4, HMBS, ZNF202, ENSG00000290080, SLC5A4P1, ENSG00000229386, ENSG00000290695, DCPS, TIRAP-AS1, APLP2, AP002856.2, ENSG00000255327,
RAD52, AC004803.1, ENSG00000271500, GALNT8, GAU1, AC125494.2, U47924.2, ACSM4, GDF3, NANOGNB, M6PR, LOC374443, CLEC2A, OLR1, TMEM52B, MAGOHB, ETV6, RNA5SP353, ERP27, KRAS, INTS13, RNU6-1069P, AC006197.2, AC009464.1, SLC38A1,
AC025031.4, AMIGO2, TUBA1C, MIR1293, FAM186A, KRT89P, HOXC12, RAB5B, STAT2, AC026120.3, CTDSP2, LOC100506869, ENSG00000251822, TBK1, ENSG00000255866, ENSG00000251301, LRRC10, ENSG00000279530, TBC1D15, PPP1R12A-AS1, ENSG00000288941, LOC107984536, LOC100129589, NTS, ENSG00000257345,
LNCHR1, ENSG00000289949, AC016152.1, RNU4-41P, SLC25A3, CHPT1, RPL9P24, ABTB3, SSH1, KCTD10, AC004217.1, OAS1, AC125603.1, RNU4-2, ZCCHC8, AC127002.2, DENR, OGFOD2, ABCB9, ENSG00000256028, LINC02372, LOC105370061, AC137590.2, FBRSL1, C1QTNF9,
POMP, ENSG00000289569, KATNAL1, LINC00445, COG6, EPSTI1, ENSG00000229928, ENSG00000233821, LPAR6, KCNRG, INTS6-AS1, DHRS12, ENSG00000231856, AL159156.1, DIS3, TBC1D4, RN7SL571P, AL137781.1, ENSG00000288038, ENSG00000229975, MIR4705, AL136964.1, AL442128.2, F10, ENSG00000279656,
ACIN1, FITM1, EMC9, CHMP4A, AL161663.2, ENSG00000257179, AP4S1, STRN3, AL136298.1, SPTSSA, CFL2, BAZ1A-AS1, SRP54, ENSG00000258704, ENSG00000286099, ENSG00000258746, LINC02331, SOCS4, WDHD1, ARID4A, PSMA3-AS1, RTN1, LRRC9, AL133299.1, ENSG00000258896,
SLC38A6, DPF3, AC005280.1, ABCD4, AC013451.2, YLPM1, AHSA1, DIO2, DIO2-AS1, GALC, EFCAB11, ENSG00000259053, ENSG00000275198, DGLUCY, AL132642.1, LOC124903372, ENSG00000259084, ENSG00000275033, CCDC85C, LOC283683, LOC124903448, ENSG00000287280, GABRB3, RNU6-466P, FMN1,
EMC7, PGBD4, GOLGA8A, ENSG00000270304, RASGRP1, BMF, ENSG00000279409, TTBK2, UBR1, MAP1A, GNB5, AC090517.2, ALDH1A2, AC103740.2, SNX1, RNU5B-1, ENSG00000289992, RPLP1, U3, ENSG00000259652, AC090181.2, HMG20A, PEAK1, SH2D7, TMED3,
FURIN, CRAT37, ENSG00000272888, MIR1469, AC015722.1, LINC02351, ENSG00000287191, METTL26, AC004233.3, DNASE1, ENSG00000140650, TMEM186, RPL21P119, ENSG00000229917, ENSG00000259899, AC010333.3, AC099518.6, PLK1, RABEP2, ALDOA, AC093512.1, ENSG00000288983, RNF40, CFAP119, AC135048.2,
CTF1, VKORC1, ENSG00000255439, AC026471.4, CNEP1R1, ENSG00000261190, CHD9NB, LINC02140, LOC105371272, AC106742.1, ENSG00000279764, SLC12A4, SLC7A6, CYB5B, DDX19B, ENSG00000260537, ZNF19, TAT-AS1, ZFHX3-AS1, ZFHX3, CPHXL, MAF, AC092130.1, EMC8, MTHFSD,
FLJ30679, ZFPM1, ZFPM1-AS1, ATP2A3, AC087292.1, ENO3, LOC339166, ENSG00000285471, ENSG00000288748, ENSG00000288929, KRABD2, AC135178.4, NDEL1, ENSG00000289964, ENSG00000263648, AC084167.1, CDRT4, LRRC75A, RPS7P1, RPL23A, AC024610.2, LYZL6, AC243571.2, DDX52, PSMB3,
RPL19, STAT3, BRCA1, RNU6-1137P, MIR2117HG, MIR2117, FAM215A, TMUB2, ASB16-AS1, MEIOC, SPOP, TAC4, COX11, STXBP4, SCPEP1, LOC101927557, SEPTIN4, ENSG00000290039, PPM1D, BRIP1, METTL2A, ICAM2, CEP95, AXIN2, KCNJ16,
LINC00469, SLC16A5, JMJD6, METTL23, SEPTIN9, C1QTNF1-AS1, LINC01979, P4HB, ASPSCR1, CCDC57, MYL12A, AP002478.2, RAB12, MTCL1, AP000864.1, NDUFV2, PTPN2, MIR1-2, ENSG00000289624, ENSG00000289867, AC007998.4, RNA5SP456, CXXC1, SKA1, AC006305.1,
AC105105.1, AC064801.1, BCL2, ZNF407, ZNF407-AS1, AC103808.1, AC103808.3, ENSG00000267409, ATP5F1D, RPS15, SIRT6, ANKRD24, KDM4B, SLC25A23, ARHGEF18, RAB11B, MIR4999, RAB11B-AS1, ATG4D, ZNF441, ASF1B, ADGRL1-AS1, ENSG00000273654, ATP13A1, LINC00662,
LINC02987, LINC03103, LINC01782, AD000090.1, AC092295.1, ZNF260, ZNF382, ZNF850-DT, ZNF793, ZNF793-AS1, ZNF540, SIPA1L3, WDR87, ACTN4, ZNF780B, HNRNPUL1, ZNF575, ZNF235, APOE, EML2-AS1, SYMPK, MYPOP, IGFL2, ENSG00000278999, CYTH2,
LOC105372430, NTF4, ENSG00000283663, TRPM4, ZNF766, ENSG00000270347, ENSG00000238150, LENG1, TNNI3, ZNF550, ENSG00000228643, LINC01250, LINC01871, AC093904.1, LOC100506474, VSNL1, AC023137.1, LINC01822, ASXL2, ADGRF3, SELENOI, ZNF513, ENSG00000223951, RMDN2, ENSG00000288994,
AC007317.1, RNU6-137P, PIGF, ENSG00000271134, AC092567.1, SPRED2, AC007403.1, PNO1, DNAAF10, PCBP1-AS1, TIA1, SPR, SFXN5, MOGS, AC005041.5, PCGF1, AC062037.3, ENSG00000290104, AC012307.1, SNORD89, AC092645.2, SLC35F5, PLEKHB2, ENSG00000232474, SNORA40B,
LYPD6B, AC023469.2, ARL6IP6, PRPF40A, ACVR1, PSMD14-DT, DPP4, KCNH7, SCN9A, STK39, NOSTRIN, RNU6-1006P, NRAL, ENSG00000279205, RNU7-104P, MIR4437, ENSG00000289389, RNU6ATAC19P, MIR1245A, MIR1245B, WDR75, ENSG00000288866, AC005540.1, NABP1, LINC01825,
STK17B, PGAP1, ENSG00000225979, SATB2, C2orf69, LOC101927687, CLK1, CASP8, ALS2, CDK15, CARF, WDR12, ENSG00000289294, AC007383.3, CMKLR2, ENSG00000223725, METTL21A, CRYGEP, LINC02862, MARCHF4, NHEJ1, GMPPA, LOC105373888, CUL3, LOC124900533,
SCYGR10, DAW1, ENSG00000183514, COPS7B, GIGYF2, AC064852.1, SNPH, TGM3, TMC2, UBOX5, FASTKD5, LINC01433, SNAP25, LOC105372564, LINC00261, CST9L, AL035252.5, TM9SF4, AL121583.1, ENSG00000286311, XPOTP1, ACSS2, SCAND1, EPB41L1, AAR2,
RPN2, LPIN3, OSER1, ENSG00000283142, LOC101929863, SEMG1, SYS1, NCOA3, UBE2V1, MIR99AHG, CXADR, LINC00158, KRTAP19-1, RUNX1-AS1, ENSG00000159216, CLDN14-AS1, ENSG00000289221, LINC01700, BX322557.2, MIR648, CRKL, IGLVV-58, SPECC1L, SPECC1L-ADORA2A, TFIP11,
TFIP11-DT, ENSG00000231369, C22orf31, RNU6-564P, RBFOX2, MYH9, IL2RB, PLA2G6, ATF4, GRAP2, MRTFA, RANGAP1, SNU13, SMDT1, ENSG00000279642, KIAA0930, AC034195.1, SETD5, MTCO1P5, PPARG, CRIP1P1, LINC00620, BTD, MIR3135A, SGO1,
NEK10, RBMS3-AS2, CLASP2, ENSG00000224858, ZNF620, CTNNB1, HIGD1A, ENSG00000280571, CCR5, ZNF589, IP6K2, KLHDC8B, RBM15B, AC126121.2, SNRPB2P1, ENSG00000241101, UBA3, CCDC137P1, TBC1D23, TOMM70, BBX, RETNLB, DIMT1P1, LOC105374042, CCDC80,
ENSG00000242770, LOLI1, ZBTB20, AC026341.1, IGSF11-AS1, COX17, GOLGB1, HACD2, ENSG00000239523, SLC41A3, POU5F1P6, HMCES, ENSG00000270492, MBD4, IFT122, TMCC1, ENSG00000289118, CDV3, RNU6-678P, RNU6-1174P, AC096992.3, DZIP1L, CEP70, FAIM, COPB2,
COPB2-DT, AC117383.1, ZBTB38, DIPK2A, AC092925.1, COMMD2, AC117386.2, ENSG00000241143, AC092924.1, LINC02877, MME, LEKR1, IQCJ-SCHIP1, ENSG00000241767, NLGN1, LINC00501, LINC02015, B3GNT5, DNAJB11, TBCCD1, ENSG00000229155, ENSG00000233058, NAA50P2, NSD2, ENSG00000249673,
LOC124900179, SMIM14, SMIM14-DT, AC095057.2, LINC00682, PDGFRA, SRD5A3, ENSG00000288695, SRD5A3-AS1, CEP135, EXOC1-AS1, AASDH, ENSG00000269921, SPMAP2L, AC019133.1, ENSG00000205682, TECRL, LOC100289568, ENSG00000250560, PCAT4, HNRNPD, ENSG00000272677, LIN54, PLAC8, AC105445.1,
BMPR1B, ADH6, H2AZ1, ENSG00000245322, ENSG00000251636, SLC9B2, LOC101929577, CYP2U1, LEF1, LEF1-AS1, RNU6-205P, ENSG00000249519, RPL23AP94, ANK2, SYNPO2, MYOZ2, LINC01365, BLTP1, ENSG00000251526, LINC01091, LINC02615, LOC101927259, ELF2, MGARP, ENSG00000290022,
SCOC, GUSBP5, OTUD4, SLC10A7, AC108156.1, SH3D19, RN7SL446P, AC023424.3, TRIM2, MTND2P33, CPE, GALNT7-DT, LOC124900818, AC019193.3, LOC105374625, ENSG00000279011, LINC02241, LINC02103, TARS1, ENSG00000249572, DNAJC21, LOC124901220, C9, AC008875.1, ANXA2R,
ANXA2R-AS1, ENSG00000279470, ENSG00000288957, LOC124901197, SMIM15, ENSG00000251279, ZNF366, BTF3, ENSG00000272525, ARSB, ENSG00000251675, CCNH, ENSG00000285190, ARRDC3-AS1, SLF1, KIAA0825, AC025766.1, FABP5P5, CAST, MRPS35P2, TRIM36, ATG12, AP3S1, LOC124900192, ENSG00000250602,
MEGF10, MEGF10-DT, SLC27A6, LEAP2, AFF4, AFF4-DT, ZCCHC10, ENSG00000287054, HSPA9, ENSG00000249689, LOC124900193, VTRNA1-1, ENSG00000292256, VTRNA1-2, PCDHAC2, AC010223.1, DIAPH1, ENSG00000228737, LARS1, CSF1R, MAT2B, FBXW11, ENSG00000288799, UBTD2, SH3PXD2B,
LOC105377730, ZNF354A, ZFP62, BTNL8, TRIM41, MIR4638, LINC01011, FARS2-AS1, TFAP2A-AS2, TMEM170B, LOC100130357, JARID2, LOC105374971, KIAA0319, H4C1, H2BC9, LOC101928743, BTN1A1P1, ZNF322, LINC00240, GUSBP2, H2BC12, H2AC12, ENSG00000290009, AL021918.3,
H3C12, ENSG00000224157, ENSG00000290479, MSH5, CLIC1, MSH5-SAPCD1, STK38, MTCH1, OARD1, TAF8, ENSG00000220614, CLIC5, ADGRF4, LOC124900230, EFHC1, GSTA4, EEF1B2P5, ENSG00000230910, LOC124901508, RIMS1, CDC50A, TMEM30A-DT, AKIRIN2, PNRC1, PNRC1-DT,
NDUFAF4, FCF1P5, LINC02541, LINC02534, ENSG00000218428, CALHM5, ASF1A, ENSG00000285691, NCOA7, YAP1P3, ECHDC1, SAMD3, TAAR6, MAP7, TNFAIP3, LOC102723690, ENSG00000287820, AIG1, ENSG00000276680, LATS1, ENSG00000285889, ENSG00000218226, LOC112267969, ENSG00000216624, PHF10,
AL354892.1, AL354892.2, GNA12, LOC105375170, AHR, LOC101927609, AC006482.1, SNX13, ENSG00000279048, SP8, IGF2BP3, LOC107986777, AC004129.3, ENSG00000253552, PLEKHA8, LSM5, AVL9, ENSG00000290084, ENSG00000290065, POLD2, H2AZ2, IGFBP3, HMGN1P19, HUS1, MIR4650-1,
ENSG00000281008, ENSG00000105793, ENSG00000280440, AC002456.1, FAM133B, ENSG00000278388, SEM1, ZNF394, ZBED8L, CUX1, FBXL13, ARMC10, ENSG00000228393, SMIM30, ENSG00000289630, FOXP2, CAV2-DT, WASL, WASL-DT, SPAM1, ARF5, METTL2B, ENSG00000271414, TRPC6P8, TRIM24,
SLC37A3, TRBV6-4, PRSS2, RNA5SP249, KRABD3, NOS3, AC087369.2, MTMR9, AF131216.4, RNU6-842P, MTUS1, LOC124900256, CSGALNACT1-AS1, SLC18A1, XPO7, NUDT18, LOC105379327, RNU6-178P, AC025871.3, ENSG00000259196, LOC105379350, LOC107986935, UBXN8, BUD31P1, ENSG00000219491,
AC137579.1, AC016813.1, SNORD38D, ENSG00000254067, RPL17P30, DKK4, ENSG00000289275, ENSG00000286878, LOC124900267, LINC00251, MTFR1, PREX2, ENSG00000253173, LACTB2, XKR9, ENSG00000285579, OSGIN2, RBM12B-DT, FSBP, NDUFAF6, NIPAL2, LINC02845, AC025370.1, AC012213.2, AP000428.1,
HAS2-AS1, DERL1, LOC392266, PCAT2, LOC124902027, ENSG00000253288, ZNF252P-AS1, ZNF252P, JAK2, ERMP1, PTPRD, TTC39B, SLC24A2, ELAVL2, TEK, APTX, TLN1, ENSG00000215283, FRMPD1, AL591543.1, DNAJB5P1, KIF27, SNORA84, MIR3651, FGD3,
ZNF169, CTSV, FKTN, FKTN-AS1, TMEM38B, RAD23B, ZFP37, RGS3, LINC01613, C5, CNTRL, URM1, NUP188, DOLK, UBE2V1P4, AL136141.1, ENSG00000236658, AIF1L, CACFD1, ENSG00000224662, ARSL, ENSG00000237490, CLCN4, MID1, RNU6-800P,
LOC105373133, CLTRN, DMD, ENSG00000238123, USP9X, CASK, RGN, CLCN5, ENSG00000232951, ENSG00000237528, ENSG00000270497, ENSG00000233661, ARHGEF9, LOC128031833, ZMYM3, NONO, COX7B, ITM2A, MIR361, ENSG00000271322, ENSG00000252296, NOX1, ZMAT1, ENSG00000271421, AMOT,
STEEP1, UPF3B, ENSG00000217801, AL645608.8, PRXL2B, ENSG00000289610, MEGF6, WRAP73, PER3, TNFRSF9, RERE, ENSG00000232912, RPL9P11, CTNNBIP1, DFFA, EXOSC10, ENSG00000230337, ENSG00000238199, CELA2A, PLEKHM2, UBR4, ENSG00000158747, ENSG00000284710, LOC124903871, SH2D5,
AL663074.1, EIF4G3, HSPE1P27, ENSG00000285794, ENSG00000289014, ASAP3, ENSG00000259984, MTFR1L, AL020996.1, AL020996.3, PIGV, ZDHHC18, STX12, AL353622.2, MED18, SNORA44, SNORA16A, MATN1-AS1, ENSG00000237329, LDC1P, ENSG00000229167, AL354919.2, KPNA6, HMGB4, PABPC4,
LOC130932201, TMCO2, AL356379.2, CTPS1, SCMH1, ENSG00000288955, DPH2, PLK3, UROD, PRDX1, TMEM69, ENSG00000291138, ENSG00000290466, ELAVL4-AS1, EPS15, EPS15-AS1, RNA5SP48, RN7SL788P, ZYG11B, ENSG00000265815, SCP2, ENSG00000288527, TMEM59, LINC02784, ENSG00000237352,
FGGY, MIR3116-1, MIR3116-2, USP1, DOCK7, DOCK7-DT, MIR6068, C1orf141, SRSF11, AL353771.1, ANKRD13C, ANKRD13C-DT, LINC03102, CTH, ZRANB2-DT, NEGR1-IT1, ENSG00000224149, ENSG00000224493, USP33, ADGRL4, LINC01361, PRKACB, ENSG00000271576, ODF2L, PKN2-AS1,
KYAT3, RBMXL1, GBP2, AL161797.1, RN7SKP123, BCAR3, AL683887.1, SEC63P1, DPYD, LOC124904580, AL589990.1, VCAM1, LOC101928334, RPSAP19, ENSG00000233359, GPSM2, PSRC1, MYBPHL, GNAI3, AMPD2, GNAT2, AHCYL1, RBM15, RBM15-AS1, CD53,
MOV10, AL603832.1, PHTF1, BCL2L15, ENSG00000225650, AL136376.1, TENT5C, TENT5C-DT, HSD3B1, REG4, ENSG00000290121, PDZK1, ENSG00000244619, ENSG00000283342, ACP6, MTMR11, ENSA, LOC112268239, RNU6-1309P, PIP5K1A, ZNF687, ZNF687-AS1, MIR554, SNX27, MRPL9,
OAZ3, THEM4, AL450992.3, SPRR2D, ATP8B2, PBXIP1, ENSG00000289103, MSTO1, AL353807.2, RAB25, AL590666.5, OR10J9P, LINC01133, USP21, PPOX, ENSG00000290115, NDUFS2, HSPA6, ATF6, ATF6-DT, ENSG00000285636, RNA5SP61, C1orf226, NUF2, RNU6-171P,
MIR3658, LOC100420658, TBX19, MIR557, ENSG00000229612, AL031726.2, KIFAP3, PRRC2C, MRPS14, SCARNA3, BRINP2, ENSG00000273062, ENSG00000289432, MR1, LINC01732, RGSL1, RNA5SP72, GS1-279B7.1, PDC, AL136372.2, RO60, ZBTB41, ENSG00000290127, DENND1B, NEK7,
ATP6V1G3, ENSG00000223396, RNU6-501P, RNU6-89P, ENSG00000236439, LINC01353, ENSG00000236035, SLC26A9, LOC124900428, CD46, ENSG00000203709, PLXNA2, UTP25, NTRAS, NEK2-DT, LINC02608, KCNK2, ESRRG, ENSG00000229016, AC096642.1, ENSG00000227925, DEGS1, AC099066.1, MIXL1, RPS3AP7,
ENSG00000237193, RNF187, ENSG00000279306, C1orf198, TRIM67-AS1, AL360006.1, AL355472.2, LNCATV, MTR, ENSG00000227854, ENSG00000238085, ENSG00000270859, AL645465.1, TFB2M, RNA5SP82, ENSG00000196242, WDR37, AL513303.1, LOC107984195, MANCR, LOC107984202, USP6NL, PROSER2, LOC105376429, MEIG1,
MTND2P16, RN7SKP241, LINC01516, HSPA8P3, MASTL, YME1L1, KIF5B, ENSG00000234811, ENSG00000233387, CREM, ATP6V1G1P4, NAMPTP1, ZNF248, ENSG00000236514, ENSG00000230555, AL353801.1, DKK1, PRKG1-AS1, ENSG00000227121, ENSG00000270192, AC067751.1, ENSG00000277056, PBLD, CCAR1, ENSG00000232734,
MACROH2A2, AC073176.2, ANXA7, PLAU, ENSG00000232342, AC063962.1, VDAC2, ZNF503-AS1, KCNMA1-AS2, LINC00856, ZMIZ1, NRG3, ATAD1, CFL1P1, STAMBPL1, SLC16A12-AS1, MARCHF5, LGI1, ENSG00000234724, PAWRP1, RRP12, PGAM1, MORN4, AVPI1, SLC25A28,
DNMBP, BLOC1S2, SEC31B, SFXN3, LINC01514, POLL, DPCD, NT5C2, MXI1, RPL7P35, AL158163.1, SHOC2, BBIP1, ACSL5, NHLRC2, DCLRE1A, ENSG00000213574, INPP5F, ENSG00000282413, AC063960.1, PLEKHA1, LINC02641, AL731577.2, AL731577.1, ENSG00000214298,
RPL5P28, CHID1, ENSG00000229671, RNU6-878P, RRM1, OR51A7, LOC124902623, HPX, TAF10, AC104237.2, AC104237.3, ENSG00000170688, LOC283299, RNU7-28P, EIF4G2, LOC101928053, ENSG00000255400, ENSG00000253072, ENSG00000254789, AC009869.1, MRGPRX2, HTATIP2, ENSG00000254456, ENSG00000242527, KIF18A,
METTL15, AL353699.1, RCN1, WT1, CSTF3, CSTF3-DT, ENSG00000255207, KIAA1549L, CAT, SLC1A2-AS1, API5, ENSG00000246250, AC018716.2, AC116021.1, ENSG00000255007, ATG13, HARBI1, ENSG00000243802, MADD, AC090559.2, OR5M6P, ENSG00000255146, FAM111A, FAM111A-DT, LOC100422399,
DTX4, LINC02739, PATL1, STX3, ENSG00000270929, PRPF19, PGA3, MYRF-AS1, TMEM258, FEN1, MIR611, BSCL2, ZBTB3, ENSG00000279243, SNX32, GAL3ST3, YIF1A, B4GAT1, B4GAT1-DT, PC, POLD4, AP003419.2, ENSG00000254883, C11orf24, LOC105369363,
PPP6R3, AP007216.2, ANAPC15, AP001372.1, POLD3, SPCS2, XRRA1, SLCO2B1, DGAT2, DGAT2-DT, ENSG00000254699, FZD4, FZD4-DT, TUBAP2, DEUP1, VSTM5, AP002383.2, AP003066.1, BIRC2, ENSG00000288833, LOC102723838, DYNC2H1, CASP4, RAB39A, ACAT1,
EXPH5, ENSG00000287245, CFAP68, PTS, ZBTB16, ENSG00000289230, RBM7, C11orf71, ENSG00000255663, AP003174.1, APOA1, FXYD2, ARCN1, RPS25, TRAPPC4, ENSG00000283704, HYOU1, VPS11, LOC124902769, DRC12, CBL, ENSG00000289553, ARHGEF12, AP000755.2, CRTAM,
OR10G7, AP000866.6, AP001007.3, STT3A, ENSG00000149557, LOC105369591, AP001893.3, FOXRED1, SRPRA, LINC02098, ENSG00000274197, IGSF9B, LINC02730, AP001775.2, AC005343.1, ENSG00000151067, FOXM1, RHNO1, VWF, CD9, SCARNA10, AC006064.5, CHD4, ENSG00000285238, ZNF384,
ENSG00000289303, GNB3, ATN1, AC006581.2, LOC105369728, ENSG00000291107, RNU7-60P, ENSG00000256237, BCL2L14, GPRC5A, ATF7IP, PLBD1-AS2, H4C16, AC073651.1, RN7SL67P, AEBP2, KCNJ8, RN7SL38P, IRAG2, AC022367.1, REP15, CCDC91, AC022364.1, DENND5B, DENND5B-AS1,
ENSG00000233381, AMN1, AMN1-AS1, ENSG00000256372, ENSG00000242314, ENSG00000256987, AC016957.2, AC048344.4, AC026356.1, YARS2, AC087588.3, KIF21A, LINC02400, ANO6, AC079906.1, AC004241.4, AQP2, LIMA1, RNU6-1273P, TFCP2, ENSG00000257649, KRT8, RARG, AAAS, CBX5,
HNRNPA1, ENSG00000289154, ENSG00000290813, ENSG00000274823, RBMS2, MYO1A, R3HDM2, ARHGAP9, MARS1, DDIT3, LOC128125814, ENSG00000257668, AC079866.2, XPOT, GNS, AC025262.4, MSRB3, ENSG00000256083, RAB11AP2, AC022511.1, CPM, LOC124902964, THAP2, ATXN7L3B, AC025257.1,
RTN4IP1P1, SYT1, ENSG00000257894, SNRPGP20, ACSS3, TMTC2, RPL6P25, AC090679.2, LINC02392, AC084365.1, LOC124903074, LINC02404, LOC105369908, SOCS2, SOCS2-AS1, FAM149DP, USP44, LINC02410, ENSG00000276398, ENSG00000278802, AC084398.2, HCFC2, GLT8D2, AC089983.2, TXNRD1-AS1,
EID3, AC089985.1, WASHC4, AC007570.1, ATP2A2, ENSG00000289311, GPN3, FAM216A, ERP29, AC009731.1, ENSG00000255830, AC078880.2, AC131159.1, CIT, AC004263.1, RNF34, ORAI1, ENSG00000257097, ENSG00000289831, CCDC62, BRI3BP, AACS, ENSG00000265061, LINC02418, AC055717.2,
ENSG00000279283, CHFR, ENSG00000236617, RNU4-9P, SDAD1P4, LOC124903135, AL136439.1, RNU6-53P, ENSG00000122043, ENSG00000225039, USPL1, ENSG00000226968, AL139383.1, LINC00457, RNU6-56P, ENSG00000215483, ENSG00000237263, MIR8079, AL589745.2, ENSG00000277831, LINC00330, NUFIP1, GPALPP1, LINC00563, AL157369.1,
CYSLTR2, RCBTB1, KPNA3, AL136301.1, TRIM13, MIR3613, ENSG00000273541, AL158195.1, SUGT1-DT, ENSG00000197991, LINC02339, MIR4704, ENSG00000233460, MYCBP2, EDNRB, AL139002.1, CCT5P2, LINC00391, ABCC4, RN7SL164P, ENSG00000260992, UBAC2, UBAC2-AS1, TM9SF2, ENSG00000203441,
ENSG00000234354, NALCN-AS1, ITGBL1, ENSG00000227590, MYO16, LOC101927712, ENSG00000279237, ENSG00000290808, PROZ, RNU1-16P, RNASE9, ANG, TRAJ56, TRAJ2, STXBP6, ENSG00000257503, MIR4307HG, ENSG00000286479, FOXG1, LINC01551, ENSG00000257126, ENSG00000257523, PRKD1, ENSG00000203546, RNU6-8,
EGLN3, MIR4503, ENSG00000270713, SEC23A, SEC23A-AS1, TRAPPC6B, PNN, FANCM, LINC02303, AL512358.2, VCPKMT, MIR4504, TXNDC16, GPR137C, GNPNAT1, GNPNAT1-DT, DDHD1, DDHD1-DT, BMP4, MIR4308, GCH1, ATG14, OTX2, PPM1A, LOC101927702,
LINC03033, LINC01303, ENSG00000288928, ENSG00000289290, PLEKHG3, MAX-AS1, MAX, FUT8, ENSG00000276116, ENSG00000258477, ZFP36L1, ALDH6A1, ACYP1, AF111167.1, ERG28, GPATCH2L, ZDHHC22, AC009396.2, ENSG00000258829, STON2, LINC02309, AL358292.1, PTPN21, FOXN3, PSMC1,
TTC7B-AS1, AL139193.1, LINC02287, GSC, ENSG00000285205, AK7, ENSG00000270705, AL161669.3, CDCA4, ELMO2P1, AC090983.1, ENSG00000212528, ENSG00000252868, ARHGAP11A, ENSG00000262728, ARHGAP11A-SCG5, ENSG00000215296, ENSG00000231409, LOC105370769, MEIS2, LOC105370777, ENSG00000137843, AC020658.3, RNA5SP392, EXD1,
CHP1, RTF1, ITPKA, LOC105370791, PLA2G4F, SNAP23, SORD2P, GATM, SQOR, SEMA6D, DUT, SECISBP2L, RNA5SP394, DMXL2, RNU6-90P, MNS1, AC084781.1, ENSG00000288745, AC092757.3, AC092079.2, DDX18P2, ENSG00000240163, ENSG00000273721, ENSG00000286457, ENSG00000259675,
ENSG00000259466, TLN2, ENSG00000248415, OAZ2, RASL12, KBTBD13, CLPX, CILP, IGDCC3, IGDCC4, RAB11A, CORO2B, PAQR5, TLE3, AC009269.3, ENSG00000235420, MYO9A, ARIH1, ENSG00000261423, AC027243.2, TSPAN3, TBC1D2B, MORF4L1, ENSG00000285974, C15orf40,
ENSG00000288850, BTBD1, MIR4515, ENSG00000259375, MIR5094, RN7SL736P, VPS33B, VPS33B-DT, AC068831.6, ENSG00000284946, FAM174B, CHD2, MIR3175, ENSG00000257060, ENSG00000258754, AC103996.2, ENSG00000280048, SELENOS, MPG, FAM234A, TMEM204, ZNF174, HMOX2, NMRAL1, UBN1,
ALG1, AC087190.1, AC007014.1, LITAF, ZC3H7A, ENSG00000262801, PARN, ENSG00000279490, ENSG00000279415, ARL6IP1, ENSG00000260342, COQ7, COQ7-DT, TMC5-AS1, GP2, AC099482.2, LOC105371143, AQP8, ATXN2L, AC145285.3, TAOK2, RNU6-1043P, ENSG00000260899, TMEM265, MIR762HG,
AC135048.3, FUS, ARMC5, AC026471.1, ENSG00000279842, AC007728.3, RN7SKP142, ENSG00000261056, ENSG00000245694, AC106738.1, OGFOD1, NUDT21, MT2A, CPNE2, ENSG00000279019, CIAPIN1, AC018552.3, AC018552.2, CFAP263, ENSG00000265690, PSMB10, ENSG00000261884, AC020978.6, ENSG00000279621, ENSG00000260371,
RNU6-23P, RPS27P26, IL34, AC009097.3, ENSG00000261227, AC087565.1, TMPOP2, GABARAPL2, ENSG00000261313, VN2R10P, AC046158.2, ATMIN, PKD1L2, AC092142.2, RN7SKP190, LOC101928392, COTL1, FBXO31, MAP1LC3B, AC126696.1, MYO1C, ENSG00000262445, DPH1, ENSG00000262810, ENSG00000279340
